Organism: Homo sapiens
Source: Human Phenotype Ontology gene annotations

Genes with this phenotype in their diseases (1):
- RUNX2 (RUNX family transcription factor 2): cleidocranial dysplasia 1 (OMIM:119600, 1/1)

Phenotype: Abnormal facility in opposing the shoulders
Increased range of shoulder movement related to aplasia or hypoplasia of the clavicles that results in the ability to approximate the shoulders in front of the chest.
Identifier: HP:0005259
Parent terms: is a Abnormal rib cage morphology
